Organism: Drosophila melanogaster
Source: Alliance of Genome Resources disease annotations
Evidence codes: IEA electronic annotation

Associated genes (1):
- eIF2Balpha (eukaryotic translation initiation factor 2B subunit alpha): implicated via orthology, IEA based on EIF2B1 (Hsa)

Disease: leukoencephalopathy with vanishing white matter 1
A leukoencephalopathy with vanishing white matter that has material basis in homozygous or compound heterozygous mutation in the EIF2B1 gene on chromosome 12q24.
Identifier: DOID:0070374
Synonyms: EIF2B1-RELATED CONDITION; VWM1
Parent terms: is a leukoencephalopathy with vanishing white matter
